Organism: Homo sapiens
Source: miEAA, GO Annotations indirect mature

microRNAs (139):
hsa-let-7a-5p hsa-let-7b-5p hsa-let-7c-5p hsa-let-7d-5p hsa-let-7e-5p hsa-let-7f-5p hsa-let-7g-5p hsa-let-7i-5p hsa-miR-1228-3p hsa-miR-124-3p hsa-miR-1253 hsa-miR-125a-5p hsa-miR-125b-5p hsa-miR-128-3p hsa-miR-1295b-5p hsa-miR-16-5p hsa-miR-186-5p hsa-miR-1912-3p hsa-miR-1915-3p hsa-miR-1915-5p hsa-miR-202-3p hsa-miR-205-5p hsa-miR-214-3p hsa-miR-217-5p hsa-miR-221-5p
hsa-miR-2276-3p hsa-miR-2355-5p hsa-miR-25-3p hsa-miR-25-5p hsa-miR-26b-5p hsa-miR-27a-3p hsa-miR-2861 hsa-miR-30a-5p hsa-miR-3130-5p hsa-miR-3157-3p hsa-miR-3190-5p hsa-miR-32-5p hsa-miR-329-3p hsa-miR-335-5p hsa-miR-34a-5p hsa-miR-34c-5p hsa-miR-3613-3p hsa-miR-3617-3p hsa-miR-3619-5p hsa-miR-362-3p hsa-miR-363-3p hsa-miR-367-3p hsa-miR-3677-5p hsa-miR-371a-5p hsa-miR-371b-5p
hsa-miR-372-5p hsa-miR-373-5p hsa-miR-377-5p hsa-miR-3918 hsa-miR-3926 hsa-miR-3929 hsa-miR-3941 hsa-miR-4266 hsa-miR-4291 hsa-miR-4312 hsa-miR-4325 hsa-miR-4433b-5p hsa-miR-4458 hsa-miR-4478 hsa-miR-4482-5p hsa-miR-4500 hsa-miR-4512 hsa-miR-4527 hsa-miR-4535 hsa-miR-4537 hsa-miR-455-3p hsa-miR-4646-3p hsa-miR-4668-3p hsa-miR-4685-5p hsa-miR-4695-5p
hsa-miR-4719 hsa-miR-4742-3p hsa-miR-4764-5p hsa-miR-4772-3p hsa-miR-4779 hsa-miR-4793-5p hsa-miR-4796-3p hsa-miR-4800-5p hsa-miR-485-5p hsa-miR-492 hsa-miR-505-3p hsa-miR-518a-5p hsa-miR-520g-3p hsa-miR-520h hsa-miR-526b-5p hsa-miR-527 hsa-miR-548c-3p hsa-miR-548q hsa-miR-548s hsa-miR-5701 hsa-miR-580-3p hsa-miR-582-3p hsa-miR-582-5p hsa-miR-590-3p hsa-miR-603
hsa-miR-6076 hsa-miR-6086 hsa-miR-615-3p hsa-miR-616-5p hsa-miR-6499-3p hsa-miR-6503-5p hsa-miR-6510-5p hsa-miR-6516-5p hsa-miR-658 hsa-miR-659-5p hsa-miR-665 hsa-miR-6741-5p hsa-miR-6757-5p hsa-miR-6764-5p hsa-miR-6770-5p hsa-miR-6797-3p hsa-miR-6807-3p hsa-miR-6837-5p hsa-miR-6840-3p hsa-miR-6861-3p hsa-miR-6884-5p hsa-miR-6886-3p hsa-miR-6894-5p hsa-miR-7160-5p hsa-miR-7162-3p
hsa-miR-761 hsa-miR-769-5p hsa-miR-7703 hsa-miR-8063 hsa-miR-8071 hsa-miR-8073 hsa-miR-8485 hsa-miR-874-3p hsa-miR-922 hsa-miR-92a-3p hsa-miR-92b-3p hsa-miR-93-5p hsa-miR-938 hsa-miR-98-5p

microRNA set: regulation of mitochondrial fission (GO:0090140)
